Gene list: RKO
Species: Homo sapiens
Database: Harmonizome dataset CCLE Cell Line Gene CNV Profiles
Set type: cell line
Association: gene-cell line associations by copy number variation of gene across cell lines
Measurement: copy number variation by microarray

High copy number (293):
VIRMA, BCL11B, RIMBP3, MSMB, NCOA4, PTPA, DOLPP1, IER5L, MIGA2, CRAT, SH3GLB2, TOR1A, TOR1B, C9orf78, FNBP1, PTGES, GPR107, C9orf50, ASB6, NTMT1, LINC00963, NUP188, DOLK, MIR4669, ZER1,
ZDHHC12, LOC100506100, SET, PKN3, ENDOG, TBC1D13, SPOUT1, PHYHD1, LRRC8A, ODF2, DYNC2I2, GLE1, SLC27A4, SPTAN1, AK1, ST6GALNAC6, MIR4672, MIR219A2, CERCAM, URM1, MIR219B, LINC02913, PRRX2, LOC100272217, ASS1,
NCS1, TRUB2, COQ4, LMX1B, RPL7A, MED22, REXO4, SNORD24, ADAMTS13, SNORD36C, SNORD36A, SURF1, SURF2, SURF4, STKLD1, SNORD36B, MYMK, CACFD1, SLC2A6, ADAMTSL2, FAM163B, DBH, PRDM12, EXOSC2, KYAT1,
PIP5KL1, ST6GALNAC4, GTF3C5, GFI1B, TSC1, FCN1, BRD3OS, BRD3, RNU6ATAC, FCN2, MIR3689D2, MIR3689D1, MIR3689E, MIR3689B, MIR3689C, MIR3689A, MIR3689F, LCN2, BBLN, CIZ1, NRON, MVB12B, PPP1R26, LCN1, PPP1R26-AS1,
OBP2A, PAEP, PIERCE1, MRPS2, GTF3C4, ZBTB34, ABO, RALGDS, GBGT1, OBP2B, SWI5, GOLGA2, MIR3154, DNM1, MIR199B, ZBTB43, SURF6, KCNT1, SOHLH1, LCN9, GLT6D1, LINC01502, CAMSAP1, PBX3, TOR2A,
SH2D3C, TTC16, PTRH1, CFAP157, ENG, FPGS, MIR2861, CDK9, MIR3960, MIR3911, SNORA65, RPL12, ZNF79, SPACA9, SARDH, TMEM250, NACC2, FUBP3, LRSAM1, NIBAN2, OLFM1, DPM2, PTGES2-DT, PTGES2, SLC25A25-AS1,
WDR5, LOC401557, PMPCA, ENTR1, SNAPC4, DNLZ, CARD9, LINC02907, CFAP77, BARHL1, DDX31, TTF1, NRARP, UBAC1, STXBP1, GARNL3, SLC2A8, AK8, EEIG1, NAIF1, LHX3, C9orf163, INPP5E, SEC16A, SLC25A25,
AGAP7P, MIR3621, LRRC26, RNF208, SLC34A3, RNF224, CIMIP2A, SSNA1, TUBB4B, TMEM203, CYSRT1, TPRN, NDOR1, ANAPC2, COL5A1, ANGPTL2, MED27, RAPGEF1, UCK1, MIR602, EHMT1, MAMDC4, EDF1, PHPT1, PLPP7,
ENTPD8, NSMF, NOXA1, TUBBP5, STPG3, STPG3-AS1, NELFB, TOR4A, POMT1, SNORD62A, SNORD62B, PRRC2B, NTNG2, SETX, ZMYND19, ARRDC1-AS1, ARRDC1, AIF1L, MIR4479, TRAF2, LCN12, FBXW5, C8G, MIR4292, AJM1,
FAM78A, RALGPS1, CLIC3, PTGDS, LCNL1, PAXX, RXRA, LCN8, QRFP, FIBCD1, LAMC3, NDUFA7, DPP7, MAN1B1, GRIN1, MAPK8, RPL13AP5, ARHGAP22, DPH7, MRPL41, LCN15, RABL6, CCDC183, CCDC183-AS1, TMEM141,
FUT7, UAP1L1, NPDC1, MAN1B1-DT, SAPCD2, ENTPD2, ABCA2, LINC02908, SNORA17B, LCN10, SNORA17A, LOC100128593, SNHG7, DIPK1B, LCN6, VAV2, LRRC18, NUP214, PNPLA7, MIR4673, GGT3P, EGFL7, AGPAT2, MIR126, MIR4674,
WDFY4, ABL1, GPSM1, DKFZP434A062, QSOX2, CELP, CACNA1B, CD320, LINC00222, PNPT1, ZNF488, FRMPD2, CEL, GDF2, GDF10, RBP3, POM121L8P, PARD3B

Low copy number (100):
PEX5L, ANGEL1, GEMIN8, LOC374443, ALG8, GSTCD, ARGLU1, EML5, SMURF2, TEX56P, MPLKIP, SDCCAG8, SLCO2A1, C16orf46, CEP170, EPHA4, GNAQ, LCLAT1, KPNA4, AGO3, GOLGA2P5, BLTP3B, MAP3K15, OBSL1, SLC4A3,
STK11IP, INHA, SLC35D4, KLF8, PAX3, KCNA4, ZNF678, CDK13, AGBL1, ANTXR2, TMEM108, OPRM1, CYLC2, PCSK2, POLD3, SRBD1, ERI3, MS4A1, PRR5, CCDC158, BMPR1B, BTBD9, SMARCAD1, SUGCT, ATOH1,
GAN, NXPE1, GRIP1, PID1, FAR2P1, BCO1, SLC25A37, GCSH, EP300, PDLIM5, MACROD2, FOXA1, ATMIN, EGOT, SNRPN, SPTBN1, SAMD5, GALNT17, CNTN5, FNIP1, LILRB3, PSG11, LILRA6, MIPOL1, PXDNL,
HPGDS, PPP4R2, NRG3, PSG2, ZBTB14, CCSER1, PRKCA, NAIP, OR52E8, GUSBP9, PSG5, NOS1AP, GNG7, L3MBTL4, SNTG2, HSPA6, DAB1, PAX5, MIR4306, FCGR2A, FKSG29, MIR623, ZIC2, ZIC5, UBAC2-AS1
